# cytoplasmic side of mitochondrial outer membrane

Organism: Drosophila melanogaster
Source: Gene Ontology annotations
Aspect: cellular component
Evidence codes: IBA biological aspect of ancestor; IDA direct assay; ISS sequence or structural similarity

The leaflet of the mitochondrial outer membrane that faces the cytoplasm, including any protein embedded in, attached to, or peripherally associated with it.

Genes annotated directly (7):
- daed (daedalus): is active in, IDA PMID:31123065
- Gasz (gasz): is active in, IDA PMID:23665231; IDA PMID:31123065; IDA PMID:31833223; IBA
- armi (armitage): is active in, IDA PMID:31123065
- zuc (zucchini): is active in, IDA PMID:21397848; IDA PMID:25049272; IDA PMID:31076285; IDA PMID:31123065
- Tgt (tRNA-guanine transglycosylase): located in, ISS
- CG3434 (uncharacterized protein): located in, ISS
- Clbn (Caliban): located in, IDA PMID:33057338

Genes annotated directly: is active in, IBA (4):
Hex-t2, Hex-A, Hex-C, Hex-t1

Identifier: GO:0032473
Synonyms: cytosolic side of mitochondrial outer membrane; external leaflet of mitochondrial outer membrane; external side of mitochondrial outer membrane
Parent terms: is a cytoplasmic side of membrane; part of mitochondrial outer membrane
